Organism: Caenorhabditis elegans
Source: Alliance of Genome Resources disease annotations
Evidence codes: IEA electronic annotation

Associated genes (1):
- ceh-12 (Homeobox domain-containing protein;Homeobox protein ceh-12): implicated via orthology, IEA based on MNX1 (Hsa)

Disease: Currarino syndrome
A syndrome characterized by anorectal malformations, a presacral mass, and partial sacral agenesis with intact first sacral vertebra that has material basis in heterozygous mutation in HLXB9 on chromosome 7q36.3.
Identifier: DOID:0111546
Synonyms: Currarino triad
Parent terms: is a autosomal dominant disease; is a syndrome; is a syringomyelia; is a Digestive System Abnormalities
